Organism: Homo sapiens
Source: Probes & Drugs

Targets (8):
- GRIA1 (glutamate ionotropic receptor AMPA type subunit 1): allosteric modulator
- GRIA2 (glutamate ionotropic receptor AMPA type subunit 2): allosteric modulator
- GRIA3 (glutamate ionotropic receptor AMPA type subunit 3): allosteric modulator
- GRIA4 (glutamate ionotropic receptor AMPA type subunit 4): allosteric modulator
- HPGD (15-hydroxyprostaglandin dehydrogenase): biochemical pActivity 6.78
- NFO: biochemical pActivity 5.6
- RECQL (RecQ like helicase): biochemical pActivity 5.45
- TSHR (thyroid stimulating hormone receptor): biochemical pActivity 5.3

Compound: CX546
